spleen follicular dendritic cell network
Mus musculus, Alliance of Genome Resources curated wild-type expression

Identifier: EMAPA:37963
Parent terms: part of spleen secondary B follicle
Aspect: anatomical structure

Genes expressed here (1):
- Aff1 (AF4/FMR2 family, member 1): (TS28, RNA in situ) PMID:9365243
